# guanyl nucleotide binding

Organism: Candida parapsilosis CDC317
Source: Gene Ontology annotations
Aspect: molecular function
Evidence codes: IEA electronic annotation

Binding to a guanyl nucleotide, consisting of guanosine esterified with (ortho)phosphate.

Genes annotated directly (2):
- CAG1 (guanine nucleotide-binding protein subunit alpha): enables, IEA
- GPA2 (guanine nucleotide-binding protein subunit alpha): enables, IEA

Further genes annotated to more specific terms (64):
ADE12, ARF2, ARF3, ARL1, ARL3, CDC10, CDC42, CPAR2_101460, CPAR2_104800, CPAR2_106360, CPAR2_110050, CPAR2_202990, CPAR2_203670, CPAR2_206930, CPAR2_213010, CPAR2_300720, CPAR2_401510, CPAR2_401890, CPAR2_500770, CPAR2_500780, CPAR2_601340, CPAR2_703550, CPAR2_801870, CPAR2_802060, CPAR2_804810,
CRL1, DNM1, EFT2, GSP1, GTR1, IFM1, MEF2, MTG1, MTG2, NOG1, NOG2, RAC1, RAS1, RAS2, RHB1, RHO1, RHO2, RIA1, RSR1, SAR1, SNU114, SRB1, SRP101, SRP54, SUP35,
TEM1, TUB1, TUB2, TUB4, TUF1, VPS1, VPS21, YBN5, YPT1, YPT31, YPT52, YPT53, YPT7, YPT72

Identifier: GO:0019001
Parent terms: is a purine nucleotide binding
Child terms with annotated genes: guanyl ribonucleotide binding (66)
